myofibril assembly (GO:0030239)
Caenorhabditis elegans, WormEnrichr library GO Biological Process GeneRIF Predicted zscore

Set type: genes predicted for the term from their co-expression with genes already linked to it

Genes (200):
ace-1, acy-1, acy-3, alp-1, asb-2, asd-2, atgp-1, bam-2, blmp-1, C11E4.6, C14A4.12, C15H9.9, C24A3.2, C32E12.4, C51E3.9, ccch-1, cdk-14, ceh-18, cest-16, cor-1, cpna-1, cpna-2, D2092.4, deb-1, dim-1,
dlk-1, dnbp-1, dnj-24, dpf-1, dyc-1, dys-1, egal-1, egl-13, egl-15, egl-19, egl-44, emb-9, ephx-1, eps-8, exc-5, exc-7, F07A11.4, F11E6.8, F14B8.5, F21C10.7, F22E12.1, F32B5.7, F35A5.1, F35H10.10, F40A3.6,
F42C5.9, F42H10.3, F43B10.1, F44A2.5, F44B9.2, F46C5.6, F49E2.5, F53A10.2, F54D1.6, fbxl-4, feh-1, fln-2, frm-3, fut-8, gar-3, gei-1, gei-15, gfrl-1, gid-2, gldi-9, gyg-1, hlb-1, hlh-30, hpo-28, hsp-25,
ifa-1, ifb-1, ifo-1, ifp-1, ikb-1, inx-1, inx-13, inx-5, itx-1, jph-1, K09A9.6, ketn-1, kin-2, kin-29, kin-36, klp-3, kola-1, kvs-5, lec-3, let-2, let-756, lev-11, lim-9, lin-1, maph-1.1,
mca-2, mct-4, mig-6, mlc-1, mlk-1, mlp-1, mrp-1, mtcl-1, mup-2, mxt-1, myo-1, myo-2, myo-3, ncx-2, nep-2, nhl-1, nhr-1, nhr-3, nkb-3, nlg-1, noca-2, pat-12, pat-2, pat-4, plc-1,
pqn-35, pqn-89, ptp-1, ras-1, rga-5, rgl-1, rig-6, rrc-1, saeg-1, sdha-1, sem-4, set-30, sfxn-5, shn-1, snf-11, soc-2, sorb-1, spv-1, sup-12, T01E8.1, T03G6.3, T12D8.9, T13H5.1, T14B1.1, T19D12.1,
T21B6.3, T23E7.2, T23F2.2, T28D6.4, tag-278, tag-343, tax-6, tmc-2, tmem-24, tni-1, tni-4, tns-1, tnt-3, tnt-4, tpa-1, trak-1, tric-1B.1, ttbk-7, twk-18, twk-8, uig-1, unc-112, unc-15, unc-36, unc-43,
unc-52, unc-53, unc-68, unc-82, unc-83, unc-94, unc-95, unc-96, unc-97, vha-12, vha-13, vha-5, W05B5.1, W05F2.4, wdr-62, Y34B4A.4, Y43E12A.2, Y44A6D.3, Y45F10B.13, Y69E1A.5, ZC190.4, ZC455.1, zig-12, ztf-27, zyx-1
